Organism: Homo sapiens
Source: Enrichr library Reactome 2022
Set type: genes taking part in a curated pathway
Resource: https://reactome.org/download-data

Genes (13):
- RAB5A (RAB5A, member RAS oncogene family)
- KPNA1 (karyopherin subunit alpha 1)
- ATP6V1H (ATPase H+ transporting V1 subunit H)
- NANOS2 (nanos C2HC-type zinc finger 2)
- HGS (hepatocyte growth factor-regulated tyrosine kinase substrate)
- RAB7A (RAB7A, member RAS oncogene family)
- UBC (ubiquitin C)
- RPS27A (ribosomal protein S27a)
- UBA52 (ubiquitin A-52 residue ribosomal protein fusion product 1)
- UBB (ubiquitin B)
- VPS33B (VPS33B late endosome and lysosome associated)
- KPNB1 (karyopherin subunit beta 1)
- CORO1A (coronin 1A)

Gene set: Suppression Of Phagosomal Maturation R-HSA-9637687
